optokinetic behavior
Danio rerio, ZFIN single-gene phenotypes, by affected structure or process

The behavior of an organism pertaining to movement of the eyes and of objects in the visual field, as in nystagmus.

Identifier: GO:0007634
Synonyms: optokinetic behaviour
Parent terms: is a visual behavior
Child terms with annotated genes: optomotor response (38)
Aspect: biological process

Genes whose perturbation gives this phenotype (55):
- arl13b (ARF like GTPase 13B): (decreased process quality) arl13b<hi459Tg/hi459Tg> ZDB-PUB-190411-9
- atoh7 (atonal bHLH transcription factor 7): (disrupted) atoh7<th241/th241> ZDB-PUB-241121-9
- atp5if1a (ATP synthase inhibitory factor subunit 1a): (disrupted) atp5if1a<tq209/tq209> ZDB-PUB-180606-3
- atp6v0e1 (ATPase H+ transporting V0 subunit e1): (decreased occurrence) atp6v0e1<ucd6/ucd6> ZDB-PUB-201002-189; (disrupted) atp6v0e1<ucd6/ucd6> ZDB-PUB-171020-5
- bbs2 (Bardet-Biedl syndrome 2): (decreased process quality) bbs2<lri82/lri82> ZDB-PUB-201217-8
- bum: (disrupted) bum<tg413/tg413> ZDB-PUB-100202-20
- ctbp2a (C-terminal binding protein 2a): (disrupted) WT + MO2-ctbp2a ZDB-PUB-050201-3; (disrupted) WT + MO1-ctbp2a ZDB-PUB-050201-3
- dagla (diacylglycerol lipase, alpha): (process quality) WT + MO1-dagla ZDB-PUB-160915-7
- ddc (dopa decarboxylase): (disrupted) AB/TU + MO1-ddc ZDB-PUB-130903-34
- dlat (dihydrolipoamide S-acetyltransferase (E2 component of pyruvate dehydrogenase complex)): (disrupted) dlat<a13/a13> (AB) ZDB-PUB-040319-7
- dzank1 (double zinc ribbon and ankyrin repeat domains 1): (decreased process quality) TL + MO2-dzank1 ZDB-PUB-151021-4
- epb41l5 (erythrocyte membrane protein band 4.1 like 5): (arrested) epb41l5<b781/b781>; fl1Tg ZDB-PUB-080209-7
- fzd4 (frizzled class receptor 4): (process quality) fzd4<zf3345/zf3345> (AB) ZDB-PUB-191001-8
- gucy2d (guanylate cyclase 2D, retinal): (arrested) gucy2d<s125/s125> ZDB-PUB-051207-7
- ift54 (intraflagellar transport 54): (arrested) traf3ip1<tp49d/tp49d> ZDB-PUB-031001-9
- ipo13b (importin 13b): (process quality) AB + MO1-ipo13b ZDB-PUB-180428-4
- lama1 (laminin subunit alpha 1): (decreased rate) lama1<tp82/tp82> ZDB-PUB-070614-12
- lamb1a (laminin subunit beta 1a): (decreased rate) lamb1a<tg210/tg210> ZDB-PUB-070614-12
- lamc1 (laminin subunit gamma 1): (decreased rate) lamc1<ti263a/ti263a> ZDB-PUB-070614-12
- lhx2b (LIM homeobox 2b): (process quality) lhx2b<tv42z/tv42z> ZDB-PUB-170622-7; (process quality) lhx2b<tv42z/tv42z> ZDB-PUB-100830-6; (process quality) lhx2b<tv42z/tv42z> ZDB-PUB-111012-3
- lingo1b (leucine rich repeat and Ig domain containing 1b): (decreased process quality) WT + MO2-lingo1b ZDB-PUB-140102-9
- lmx1bb (LIM homeobox transcription factor 1, beta b): (decreased occurrence) AB + MO1-lmx1bb ZDB-PUB-190528-12; (decreased process quality) AB + MO1-lmx1bb ZDB-PUB-190528-12
- lnc.cnib1: (decreased process quality) lnc.cnib1<zf3099/+> ZDB-PUB-190528-12; (decreased occurrence) lnc.cnib1<zf3098/+> ZDB-PUB-190528-12; (decreased occurrence) lnc.cnib1<zf3099/+> ZDB-PUB-190528-12; 1 more
- mafba (MAF bZIP transcription factor Ba): (amplitude) mafba<b337/b337> ZDB-PUB-140626-1; (decreased frequency) mafba<b337/b337> ZDB-PUB-140626-1
- mfrp (membrane frizzled-related protein): (decreased occurrence) mfrp<mw78/mw78> ZDB-PUB-161222-1
- napbb (N-ethylmaleimide-sensitive factor attachment protein, beta b): (arrested) napbb<rw76b/rw76b> ZDB-PUB-081001-18
- ninl (ninein-like): (decreased process quality) TL + MO1-ninl ZDB-PUB-151021-4
- nokr1: (arrested) nokr1<rw92/rw92> ZDB-PUB-081001-18; (arrested) nokr1<rw10/rw10> ZDB-PUB-081001-18
- nokr2: (arrested) nokr2<rw54/rw54> ZDB-PUB-081001-18
- nokr3: (arrested) nokr3<rw117/rw117> ZDB-PUB-081001-18
- nokr4: (arrested) nokr4<rw151/rw151> ZDB-PUB-081001-18
- opa1 (OPA1 mitochondrial dynamin like GTPase): (decreased rate of occurrence) WT + CRISPR5-opa1 + CRISPR6-opa1 ZDB-PUB-250410-7; (decreased rate of occurrence) opa1<ucd16/ucd16> ZDB-PUB-250410-7
- pappaa (pregnancy-associated plasma protein A, pappalysin 1a): (decreased process quality) pappaa<p170/p170> (TL) ZDB-PUB-180510-2
- pde6c (phosphodiesterase 6C, cGMP-specific, cone, alpha prime): (arrested) pde6c<rw76a/rw76a> ZDB-PUB-081001-18
- per2 (period circadian clock 2): (decreased occurrence) per2<sus002/sus002> ZDB-PUB-180330-4
- pim1 (Pim-1 proto-oncogene, serine/threonine kinase): (disrupted) WT + MO1-pim1 + MO2-pim1 ZDB-PUB-130118-6
- poc1b (POC1 centriolar protein B): (disrupted) AB + MO3-poc1b ZDB-PUB-150719-2; (decreased process quality) WT + MO1-poc1b ZDB-PUB-140716-16
- prim1 (DNA primase subunit 1): (arrested) prim1<rw255/rw255> (RW) ZDB-PUB-080306-9
- prpf31 (PRP31 pre-mRNA processing factor 31 homolog (yeast)): (disrupted) WT + MO1-prpf31 ZDB-PUB-101108-35
- prpf4 (pre-mRNA splicing tri-snRNP complex factor PRPF4): (disrupted) WT + MO1-prpf4 ZDB-PUB-101108-35
- prss56 (serine protease 56): (process quality) prss56<re11/re11> ZDB-PUB-220315-30
- rer1 (retention in endoplasmic reticulum sorting receptor 1): (disrupted) AB + MO2-rer1 ZDB-PUB-130403-6
- rlbp1a (retinaldehyde binding protein 1a): (disrupted) WT + MO1-rlbp1a ZDB-PUB-080826-17; (decreased occurrence) TU + MO2-rlbp1a ZDB-PUB-080527-27
- rlbp1b (retinaldehyde binding protein 1b): (disrupted) WT + MO1-rlbp1b ZDB-PUB-080826-17; (decreased occurrence) TU + MO2-rlbp1b ZDB-PUB-080527-27
- robo3 (roundabout, axon guidance receptor, homolog 3 (Drosophila)): (disrupted) robo3<tw204/tw204> ZDB-PUB-090616-24
- slc7a14a (solute carrier family 7 member 14a): (decreased occurrence) WT + MO1-slc7a14a ZDB-PUB-200111-7
- srpk3 (SRSF protein kinase 3): (decreased process quality) srpk3<ck243a/ck243a> ZDB-PUB-240730-17; (decreased process quality) srpk3<ck243b/ck243b> ZDB-PUB-240730-17
- stra6l (STRA6-like): (decreased process quality) stra6l<muz97/muz97> ZDB-PUB-180504-9; (disrupted) stra6l<sa10706/sa10706> ZDB-PUB-171128-15
- synj1 (synaptojanin 1): (absent) synj1<tQ296X/tQ296X> ZDB-PUB-100910-30
- thrb (thyroid hormone receptor beta): (decreased occurrence) thrb<nds2/nds2> ZDB-PUB-200623-5
- tli: (arrested) tli<rw18/rw18> ZDB-PUB-081001-18
- vps11 (VPS11 core subunit of CORVET and HOPS complexes): (decreased process quality) vps11<wsu1/wsu1> (AB) ZDB-PUB-220305-2; (decreased process quality) vps11<wsu3/wsu3> (AB) ZDB-PUB-220305-2
- vps41 (VPS41 subunit of HOPS complex): (process quality) WT + CRISPR1-vps41 ZDB-PUB-210326-10
- wfs1a (Wolfram syndrome 1a (wolframin)): (decreased process quality) wfs1a<sa10021/sa10021> (AB) ZDB-PUB-211019-4
- wfs1b (Wolfram syndrome 1b (wolframin)): (decreased process quality) wfs1b<sa16422/sa16422> (AB) ZDB-PUB-211019-4

Further genes annotated to more specific terms (30):
arl3l2, axin1, celsr3, chn1, cyp20a1, dio3b, dpysl2b, dscaml1, foxd1, gdf6a, get1, gja9a, grk1b, grk7a, hes4, kif5aa, mak, pcare1, pdhb, pdzk1, per1b, psen1, rab28, rbm24a, rbp4l,
sacs, scn1lab, unc119c, ush1c, vhl
